Organism: Homo sapiens
Source: Harmonizome dataset CTD Gene-Chemical Interactions
Set type: chemical
Association: gene-chemical associations by manual literature curation
Measurement: association by literature curation

Genes (11):
ABCG2, AKT1, BAD, BAX, CASP9, CCND1, CDKN1A, EPHX1, ESR1, ODC1, PTGS2

Gene list: dibenzoylmethane
A beta-diketone that is acetylacetone (acac) in which both methyl groups have been replaced by phenyl groups. It is a minor constituent of the root extract of licorice (Glycyrrhiza glabra) and exhibits antimutagenic and anticancer effects. (Chemical Entities of Biological Interest Ontology, CHEBI_75417)
Link: http://ctdbase.org/detail.go?type=chem&acc=C061481
